mmu-miR-5101
Mus musculus, DIANA-TarBase v9

Targets supported by HITS-CLIP (3):
- Sh3pxd2a (SH3 and PX domains 2A)
- Rbm4 (RNA binding motif protein 4)
- Ocrl (OCRL, inositol polyphosphate-5-phosphatase)
